Set: Packaging Of Telomere Ends R-HSA-171306
Species: Homo sapiens
Database: Enrichr library Reactome 2022
Set type: genes taking part in a curated pathway
Resource: https://reactome.org/download-data

Genes (33):
H2BC14, H2BC26, ACD, H2AB1, H2BC21, H2BC4, H2AC7, H2AC20, H3-4, H2AC19, H2BC9, POT1, TERF1, H2AC6, TERF2IP, H2BC15, H2BC17, H2BC13, H2BC1, H2BC12, H2AJ, H2AZ1, H4C15, H2BC5, TINF2,
H2AX, TERF2, H2AC4, H2BC11, H2AZ2, H2AC14, H2BC12L, H2BC3
